# regulation of translational fidelity

Organism: Dictyostelium discoideum
Source: Gene Ontology annotations
Aspect: biological process
Evidence codes: IBA biological aspect of ancestor; IEA electronic annotation

Any process that modulates the ability of the translational apparatus to interpret the genetic code.

Genes annotated directly (4):
- aspA (L-asparaginase I): involved in, IEA
- DDB_G0278179 (DNAJ heat shock N-terminal domain-containing protein): involved in, IEA
- DDB_G0278955 (hypothetical protein): involved in, IBA
- gatC (glutamyl-tRNA amidotransferase C subunit): involved in, IEA

Further genes annotated to more specific terms (10):
- DDB_G0268796 (hypothetical protein)
- valS1 (valine-tRNA ligase)
- mileS (isoleucine-tRNA ligase)
- leuS (leucine-tRNA ligase)
- mleuS (leucine-tRNA ligase)
- valS2 (valine-tRNA ligase)
- dtd (D-tyrosyl-tRNA deacylase)
- alaS (alanine-tRNA ligase)
- ileS (isoleucine-tRNA ligase)
- malaS (alanine-tRNA ligase)

Identifier: GO:0006450
Synonyms: regulation of translational accuracy
Parent terms: is a regulation of biological quality
Child terms with annotated genes: aminoacyl-tRNA metabolism involved in translational fidelity (10)
